Organism: Homo sapiens
Source: Harmonizome dataset GAD Gene-Disease Associations
Set type: disease
Association: gene-disease associations curated from genetic association studies
Measurement: genetic association by data aggregation from genome-wide association and other genetic association studies

Genes (16):
- IDE (insulin degrading enzyme)
- CCL2 (C-C motif chemokine ligand 2)
- MMP3 (matrix metallopeptidase 3)
- MTHFD1 (methylenetetrahydrofolate dehydrogenase, cyclohydrolase and formyltetrahydrofolate synthetase 1)
- MAOB (monoamine oxidase B)
- HFE (homeostatic iron regulator)
- MTHFR (methylenetetrahydrofolate reductase)
- CCL5 (C-C motif chemokine ligand 5)
- UBQLN1 (ubiquilin 1)
- MAOA (monoamine oxidase A)
- CCR2 (C-C motif chemokine receptor 2)
- MTR (5-methyltetrahydrofolate-homocysteine methyltransferase)
- CYP2D6 (cytochrome P450 family 2 subfamily D member 6 (gene/pseudogene))
- MMP1 (matrix metallopeptidase 1)
- NEDD9 (neural precursor cell expressed, developmentally down-regulated 9)
- APOE (apolipoprotein E)

Gene set: alzheimer's disease; parkinson's disease
disease cluster belonging to disease group neurological (Genetic Association Database)
